Organism: Homo sapiens
Source: ChEA3, GTEx co-expression library
Content: the 300 genes whose expression follows the factor's most closely across GTEx samples

Co-expressed genes (300):
FOS, EGR1, SOCS3, MYC, IER2, JUNB, MMP19, PPP1R15B, ATF3, NFKBIZ, CSRNP1, KLF4, EGR3, JUN, ZFP36, MCL1, SERTAD1, JUND, CCNL1, KLF6, DUSP1, BTG2, TIPARP, SNORA48, LMNA,
PPP1R15A, MAP3K8, PIGA, SIK1, SLC25A25, KLF10, MIR22HG, HAS1, CH25H, KLF11, DCUN1D3, PIM1, CDKN1A, PLK3, IL6, TRIB1, WEE1, MAFF, MT1JP, DUSP6, MIDN, THBD, DLC1, NR4A1, BMP2,
DDX3X, ETV3, SNAI1, MIDEAS, SELE, KDM6B, ADRB2, MYADM, SPACA6-AS1, SNORA63B, SNORA52, MIR27A, TNFAIP3, RNF122, ZC3H12A, FAM110D, DDX47, CYB5D1, EIF4A3, SNORA81, PNRC1, FOSL2, APCDD1, ARL5B, SOX17,
RND3, SNORA75, GFPT2, NR4A3, TRA2B, RASGEF1B, GADD45B, ADAMTS1, MT1M, FAM89A, NFKBIA, SOX7, C2orf66, FOSL1, NFIL3, ITPKC, ADAMTS4, ZBTB21, CCL8, EGR2, IRF2BPL, PPRC1, SNORA27, ARRDC1-AS1, SNORD10,
H3-3B, ADAMTS15, KLF2, GAS1, PCF11, KRT77, OR52N5, SNORD83A, MEGF6, ITPRIP, ETF1, CHD1, CCL2, CCL27, ATP1B3, ADNP2, CCNT1, MAPK1IP1L, APOLD1, EFNB1, SNORA20, H1-10, ZNF331, RGS16, LINC00640,
HBEGF, MFSD2A, POU2F3, EDDM13, TGIF1, RNU4ATAC, SLC10A6, ZFP36L1, CD93, RNF39, CDX4, OR52N1, CAPN10-DT, SERTAD3, MT1A, ETS2, KRT1, TNFRSF19, LIPK, TLCD3A, OVCH2, KLHL15, LONRF1, WNT3, KLF3,
FAM43A, OR5P3, LDLR, DEGS1, GPNMB, WNT4, SMAD5-AS1, PPARG, GAL3ST4, PLA2G4F, KCNK7, KRT42P, SNORA55, SNAPC3, CXCL2, EFNB2, PDPN, EIF1AX-AS1, GATA3, PNP, PLEKHG2, RRAGC, RNU5D-1, PLAU, C8orf44,
IER5, MIR17HG, WNT16, SNORA68, CCN1, GPBAR1, SNHG15, SRSF7, LINC01805, AADACL2, NIPAL4, ZFP36L2, GJB4, IRX6, IL10, SNORD83B, WFDC5, TSC22D2, KLC3, FRMD4A, PER1, RIPK1, SNORA4, PEX11B, MT1E,
LGALSL, TIMP4, PER2, SLC19A2, IER3, KRT14, SLC30A1, CD207, SNX21, MEDAG, CHSY1, UGCG, AMMECR1L, PRICKLE2-AS3, LINC01254, ACAD9, NDEL1, ZBTB26, LGALS7, ZNF169, THAP5, GTF2B, BOC, COA5, HS3ST6,
COQ10B, YRDC, KCTD20, ZNF800, SNORA63, SNORD16, HNRNPA0, PIM3, TANC1, BPIFC, CDC42EP4, ZNF594, NRARP, DLX5, ID4, ATXN1L, EGFR, NPR1, KRT10, TOB1, CARD18, SGK1, CIDEA, TFAP2C, TUFT1,
NWD2, IRX2, CDHR1, PTPN13, LYPD6B, RNF34, CD1A, NKPD1, TFAP2A, NXT1, PARD6G, SLC27A3, HEBP2, ADIPOQ, ICAM1, CCDC71L, SDE2, CDON, SPTSSB, C19orf25, LY6G6C, CXCL3, ZNF407-AS1, CNOT12, TMEM45A,
MAGI1-IT1, ARHGEF19, MT2A, FOLR2, MPI, SNORD14B, DCT, AACS, BDKRB2, SACK1B, ATXN3, KLF8, SNORA29, PELI1, CLEC2A, LIF, NUP42, SLC7A10, RBM45, HARS2, ZNF785, F13A1, IL20RA, DYNLT4, GJB3

Transcription factor: FOSB (FosB proto-oncogene, AP-1 transcription factor subunit)
